Gene list: WM-266-4
Species: Homo sapiens
Database: Harmonizome dataset Klijn et al., Nat. Biotechnol., 2015 Cell Line Gene Mutation Profiles
Description: Homo sapiens (human) skin melanoma cell line. The WM-266-4 cell line was derived from a metastatic site of a malignant melanoma from a 58 year old female organism. (BRENDA Tissue and Enzyme Source Ontology, BTO_0001595)
Set type: cell line
Association: gene-cell line associations by mutation of gene in cell line
Measurement: single nucleotide polymorphism by microarray

Genes (137):
TFAP2E PFAS ZCCHC2 LMF2 ZRANB1 C4orf33 FBLN2 ERGIC3 MCCC1 TANC2 APEX1 NCOR1 MYO9B PCDHB13 DST ST7L TASOR2 IDE TBC1D8 KPNA3 SIPA1L1 RABIF IFIT5 ZNF628 GEMIN5
ASCC3 MTMR11 PLEC QSER1 TAF4 MYO18A ZNF148 PAPSS1 DAAM2 ICE2 FAM222A WDR62 RHOT2 SSRP1 TGS1 FAM178B DPF1 RPTOR ZNF251 NLRP1 RABEP2 SMC3 DTNB STARD13 BRAF
PBX3 TLE2 PRAG1 TCF20 CPT1B ALDH6A1 SATB2 ARHGAP11A RXRA HPN GARRE1 SNRPA ADAM9 EBF1 TICRR LRP12 MMP16 FBN1 SEMA4C USP42 CWC22 CNNM1 RBAK PLOD1 PPIP5K1
CMAS MON1B TOPBP1 LPIN1 KHDRBS1 BRD1 WDR3 HDAC7 TCTN2 BBS7 TSKU RARG SNU13 ATF5 ARSJ ABCC1 TACC1 S1PR5 SCAF1 CDC42EP4 PKN1 HLA-DRB4 CCDC9B LOC81691 AURKB
BCL9 CREB3 SERPINE1 PHKB ILF3 MDN1 GTF2H5 SLC5A10 FBRSL1 KIF4B SMAD4 ITGA7 SDSL DRC8 MKI67 SLC25A10 CNTROB MPDZ PLEKHN1 PML TRIP6 C1QTNF2 RBM20 KLHL29 MET
BLTP3A MYH10 URI1 DDX20 ZNF280D ZNF511 OSBPL5 FAAH GPS2 IQCK PAQR7 SAMHD1
